Set: proc
Organism: Homo sapiens
Source: Harmonizome dataset GeneRIF Biological Term Annotations
Set type: biological term
Association: gene-biological term associations from literature-supported statements describing functions of genes
Measurement: association by literature curation
protein C (inactivator of coagulation factors Va and VIIIa). This gene encodes a vitamin K-dependent plasma glycoprotein. The encoded protein is cleaved to its activated form by the thrombin-thrombomodulin complex. This activated form contains a serine protease domain and functions in degradation of the activated forms of coagulation factors V and VIII. Mutations in this gene have been associated with thrombophilia due to protein C deficiency, neonatal purpura fulminans, and recurrent venous thrombosis.[provided by RefSeq, Dec 2009] (NCBI Entrez Gene Database, 5624)

Genes (8):
CCR2, F5, FGB, NUP85, PROC, SERPINC1, TFPI, THBD
